Phenotype: Weak extraocular muscles
Species: Homo sapiens
Database: Human Phenotype Ontology gene annotations
Identifier: HP:0007715
Parent terms: is a Ophthalmoparesis

Genes with this phenotype in their diseases (12):
- ACTN2 (actinin alpha 2): myopathy, congenital, with structured cores and z-line abnormalities (OMIM:618654)
- AKT1 (AKT serine/threonine kinase 1): Meningioma (ORPHA:2495, occasional)
- BAP1 (BRCA1 associated deubiquitinase 1): Meningioma (ORPHA:2495, occasional)
- NF2 (NF2, moesin-ezrin-radixin like (MERLIN) tumor suppressor): Meningioma (ORPHA:2495, occasional)
- PDGFB (platelet derived growth factor subunit B): Meningioma (ORPHA:2495, occasional)
- PIK3CA (phosphatidylinositol-4,5-bisphosphate 3-kinase catalytic subunit alpha): Meningioma (ORPHA:2495, occasional)
- SMARCB1 (SWI/SNF related BAF chromatin remodeling complex subunit B1): Meningioma (ORPHA:2495, occasional)
- SMARCE1 (SWI/SNF related BAF chromatin remodeling complex subunit E1): Meningioma (ORPHA:2495, occasional)
- SMO (smoothened, frizzled class receptor): Meningioma (ORPHA:2495, occasional)
- SUFU (SUFU negative regulator of hedgehog signaling): Meningioma (ORPHA:2495, occasional)
- TERT (telomerase reverse transcriptase): Meningioma (ORPHA:2495, occasional)
- TRAF7 (TNF receptor associated factor 7): Meningioma (ORPHA:2495, occasional)
